Gene list: serine-type peptidase activity
Species: Homo sapiens
Database: Harmonizome dataset GO Molecular Function Annotations
Description: Catalysis of the hydrolysis of peptide bonds in a polypeptide chain by a catalytic mechanism that involves a catalytic triad consisting of a serine nucleophile that is activated by a proton relay involving an acidic residue (e.g. aspartate or glutamate) and a basic residue (usually histidine). (Gene Ontology, GO_0008236)
Link: http://amigo.geneontology.org/amigo/term/GO:0008236
Set type: molecular function
Association: gene-molecular function associations from curated gene annotations
Measurement: association by literature curation

Genes (167):
KLK12, TPSAB1, RELN, PRSS33, TPSD1, ACR, CMA1, FAP, KLK6, PRCP, GZMH, KLK10, CORIN, PARL, CELA1, F7, MBTPS1, PCSK6, PCSK5, TPSG1, TPP2, DPP8, SCPEP1, TMPRSS4, CTRB2,
LONP1, PRSS53, PCSK7, KLKB1, TMPRSS11E, DPP10, AZU1, PCSK4, PRSS27, RBP3, TMPRSS12, KLK14, PROZ, TMPRSS13, TMPRSS11F, PRSS21, DPP7, ZFYVE9, CTRC, DPP6, RHBDD3, RHBDF2, C1RL, TPP1, SEC11A,
RHBDL3, CLPP, PRSS12, PRSS37, GZMB, HGFAC, FURIN, KLK8, TMPRSS2, APEH, PRSS57, PLAU, KLK5, PCSK9, CFD, F2, TMPRSS3, TMPRSS15, MST1L, RHBDD1, TYSND1, TMPRSS11B, CFI, NAALAD2, GZMK,
MASP2, HPN, CTSA, PRSS8, C2, CPVL, TMPRSS7, PRSS16, PLAT, PRSS48, DPP9, CPD, MASP1, PRSS38, RHBDF1, CTSH, KLK15, HGF, IMMP2L, PREP, PRSS3, KLK13, GZMM, PROC, PRSS41,
CELA3A, OVCH1, ACE, TMPRSS9, DPP4, MMP2, C1S, HTRA2, RHBDD2, KLK9, PRSS50, RHBDL1, F10, CTSG, TMPRSS11D, PRSS45P, CTSC, PRSS2, CELA2A, PLG, PCSK1, F5, ST14, ELANE, PRSS36,
PRSS55, CTRL, RHBDL2, CELA3B, KLK2, KLK11, KLK3, PRSS54, TMPRSS5, TMPRSS6, SEC11C, PRSS22, PREPL, PRSS1, PRSS56, HTRA1, PRSS42P, F9, KLK1, HTRA4, IMMP1L, C1R, F12, KLK7, PRSS46P,
PRSS58, CFB, LONP2, F11, KLK4, ENDOU, GZMA, CELA2B, HABP2, MST1, PCSK2, F8, MMP8, PRTN3, HTRA3, TMPRSS11A, LTF
